# HEC59

Organism: Homo sapiens
Source: Harmonizome dataset DepMap CRISPR Gene Dependency
Set type: cell line
Association: gene-cell line associations by sensitivity of cell line to gene knockdown
Measurement: relative cell proliferation

cell line derived from endometrium (Cancer Cell Line Encyclopedia)

Genes (975):
MFHAS1, TRUB1, ALOX5AP, CGB7, ZNF268, EFCAB6, DLX6, HAVCR2, MTERF2, TIMM21, PDF, PLCE1, IGFBPL1, TTC3, SLC9A6, KMT2C, CALHM3, ROM1, ACVR1C, ACSM5, IDI2, LIAT1, MECOM, ITPR3, KLK8,
PLEKHM3, SLC2A8, FGF13, NECTIN2, RGS9, SRR, MREG, ALOX15, TAPBPL, CABLES2, RNASEL, ZCWPW1, CHST7, ZNF253, CFAP184, MARCHF3, FBXL15, STRIP2, PLXNB2, C6orf136, PLSCR1, MANBA, MTX3, PLIN2, HPCA,
SELENOO, CXCR4, UQCC4, HOXD3, HCRT, MALSU1, COBL, SFXN5, PDE9A, PPP1R3B, BHLHE40, SLFN11, MUC17, KBTBD7, PHETA2, ADGRE5, STX3, CALHM2, NDUFA7, MEI1, SLC35G1, EMP3, CACNA1I, SLC6A13, RNF26,
POLL, WDR41, SH2D2A, SMCP, DYNLT3, MKNK1, FRMPD4, NUPR1, SALL1, VPS13C, HNRNPDL, PSAP, ETV7, ARSB, RTL3, TMEM184B, EPHX3, CSNK1G1, GNG8, PAK5, ATXN7L1, CHRNE, CLDN23, LOXL3, RUFY2,
SNX21, ZBTB37, EGR4, CSNK2A2, RBKS, ZZEF1, CCDC142, PIP4K2B, SSC5D, HPS6, CHAC1, DHH, DXO, EXD1, KSR1, LRRC46, TOMM7, PCGF6, ZIC2, ZDHHC20, SYNPO2, FAM181B, COTL1, SNX18, SYNE4,
SWI5, FAM50B, FBH1, H1-10, CRABP2, PIGB, GRPR, MUC15, C2orf15, PREX2, PTPN18, SOWAHD, ST7, MAPRE2, BMP8B, COQ8B, NAPRT, ATP10D, S100A16, CAPRIN2, HS1BP3, SS18L1, SHARPIN, ASH1L, ADAMTS4,
PLXNB3, B4GALNT1, VEGFB, GCHFR, SLC35F2, QTRT2, RASGEF1A, TSPAN6, EID1, ARHGAP22, NEO1, KRTAP22-1, ZNF589, CCDC14, PBLD, OSTM1, POMK, FGF1, B3GALT4, KRTAP3-3, MCRIP2, TP73, TMEM200A, IL36A, CRTAP,
JUND, ABCA5, FHIP1A, ILDR2, TMEM70, P3H1, HBM, CSTF2, SPAG6, SERTAD1, EDDM3B, OR14I1, MRGPRX4, SLC27A5, NINJ1, FLACC1, IGFBP6, SERPINA7, SSNA1, KLHDC1, WNT2, CPNE9, REP15, ZNF629, SLC66A2,
IFT43, RBFA, LDLRAD1, GCSAML, CDC25C, INAFM1, ATG4D, ZP1, IRX6, TRIM45, TGM5, RAET1E, PRR7, ADARB1, ZNF132, TTC21B, LRRC8E, KATNAL1, OCEL1, SHB, SEMA4F, CHLSN, NEURL1, MXD1, TLCD3A,
SFN, CISD1, PSMD10, ADAM8, GATA2, WRN, POFUT1, C2CD4C, ZNF587, SEZ6L, HSPA4, RBP4, TMPRSS2, CLPSL1, SHF, SEZ6L2, ZNF608, UQCC2, MUC21, SIGLEC15, TMEM259, ERICH6, RFX8, THBS4, ZIK1,
ARMC9, DEDD2, OSER1, BBC3, PRKCD, SPACA4, RIMS2, REG1A, BMP8A, RAB11FIP2, CCDC61, GPR132, MSH5, COQ10A, NMNAT3, RDH5, IFT70B, TROAP, ADAMTS14, SCD5, OSBPL10, TRMT2B, DUSP9, HTR3D, CCNE1,
TRNP1, DMAC1, WWP1, ADAP2, EFNA4, CPLANE2, MRPL1, GPR153, GRB14, RIOX2, PLA2G4D, RABL2B, EFNA2, ANO3, MYL10, PAX8, CCT8L2, RPL22L1, TAF9B, SLCO5A1, FUCA2, TRIM9, GTF2I, LRRN4, SURF1,
MYOZ3, PPP4R3A, FMO5, CD55, WFDC12, SPATA33, FAHD1, TLCD2, COX15, HCST, PLVAP, TRIM47, PPM1J, OR10Q1, STUB1, IMPG1, MORC4, A2ML1, IFNAR1, CTNS, DVL2, COX7A2L, SERTM1, GLS2, DBP,
SLC9A5, LAMP5, NIPSNAP1, POFUT4, NEDD9, ABRA, OR2H1, AMER2, RNF11, PLBD1, NSUN3, TM6SF1, PADI3, WNT8A, MDH2, SMYD2, PTX3, TCTN1, KCNK3, LY6G6C, NDNF, TXN2, CYP27A1, CHSY3, SRXN1,
CA14, RFXAP, APOC1, USP30, SIMC1, WDR27, UGT8, TNNI3, CD33, SLC25A25, HACD2, UQCC1, OSGEPL1, SYT8, MTO1, RAP1GAP2, ARHGEF28, CLUH, TMEM132A, DBT, LRRC10, EEF1AKMT3, SLC39A5, ALMS1, THAP8,
NUDT11, JAG1, MUC6, C20orf173, REEP6, C2CD2, CDKL1, SMARCD2, RAB25, IL32, TXNDC5, RHOXF2, ZNF500, PLEKHG4, OR13H1, TMEM106A, RTN4IP1, L3MBTL1, ZDHHC12, SLC38A1, ZMYM5, PLPPR3, PTCRA, APOM, CA8,
MUC1, PTGES2, FFAR4, PPP1R3E, EPHA5, BCL2L12, CAPZA2, CCDC102A, KRTAP10-10, TACR1, RPUSD3, DIP2C, HOXC9, ZFYVE21, TMEM82, INKA1, REXO2, KYAT1, PNMT, KRT38, CXXC5, BHMT, PIGS, CLDN19, ZNF750,
RRAD, FAM53C, VWA1, OR2B6, GFRA2, DENND2A, PBOV1, GIPR, COL3A1, FSD1, TPP2, TTLL6, ECSIT, OGFR, DSTYK, PHPT1, PDSS2, GAMT, SACK1E, COX18, OR9I1, HAP1, SPATA12, SCO2, FRY,
CPOX, ZNF841, IRGQ, EBF4, MRPL13, BMP6, GSTP1, SLC30A9, TMC2, RNF167, PRDM2, PET117, TMEM167B, RNF180, CD163, PEX11B, SLC33A2, ADAM20, PTH2, ENKD1, TBC1D12, ATP5IF1, CNPY3, SEC24C, LGALS7B,
CFAP44, CFAP276, BMP2, CYP27B1, SMIM29, PRRC2C, ARHGEF4, VAMP8, COMMD6, SYNGR1, CFAP95, LILRB2, UQCC3, IL31, TMEM127, RETSAT, ICOSLG, BOK, DSG2, PRKCB, NLRP6, HNF1B, LHX1, ANKFY1, CCDC121,
ABHD3, CCDC74B, ZG16, SERPINH1, RCAN3, ASPNAT, TP53AIP1, PTOV1, BEST1, POU4F1, TRIM72, HOXD8, TCTN3, TXLNG, DCTN1, PIGW, CD68, AXDND1, SPINT1, KLHDC10, NDUFAF7, ACAD9, GDF1, ARHGEF15, CLPTM1,
COL13A1, TAGAP, CS, ZIC3, MOBP, TBC1D4, ITPK1, GRSF1, OR4C15, HPS3, ZUP1, LMNTD2, CCDC136, DAZAP2, PPP1R37, NAPSA, COMMD8, SPG7, SIDT2, CAVIN3, CDH9, NIT1, BAALC, NUDT1, RHOBTB3,
MRM1, TAGLN3, RUNX2, FLYWCH1, DDHD1, PLD6, LGALS14, CST9L, TMEM245, CA11, TMEM37, KCNK13, PSPC1, HTR6, ERO1B, PEX39, HIGD2A, SPEM2, PAGR1, DOK1, WDR54, ACVRL1, CEP131, CCDC87, PPP1R1A,
RAB31, MZF1, TIMMDC1, MUC4, SSH2, CLDN9, MICB, GJA8, GALNT5, GIPC3, ARHGDIA, PDE7A, P3H4, FBXO4, SPIN4, VCF2, ZNF467, CIMAP1C, CATSPER1, DECR1, ZFPL1, APBA2, NDUFB2, NDUFA10, TNNI2,
HACD1, NXNL2, M1AP, CTF1, IBA57, SSR4, CORO6, GATC, FZD10, HOXB7, NCOA2, ANTKMT, LRRC43, MRPL40, H3C4, SRSF4, SFRP5, C3, MOS, FAM174A, SGIP1, HADH, TSFM, TCEA1, SDHAF1,
FBXO33, MBIP, NDUFAF4, CACNA2D4, H2AC21, MANSC1, NME6, TOR1B, FFAR2, OPHN1, BHLHA9, STC2, SIX1, MMP17, SCUBE1, RPGR, RIN1, CCDC97, NECAP1, RNF169, POU4F2, SCAMP5, NXPE3, POLG2, TH,
TASOR2, PMM1, TOP3B, WASF2, FOXL2, ESM1, PDE12, NSUN7, PLEC, RNF213, RC3H2, C9orf50, LMOD1, ZNF48, ANKRD13D, BAZ2A, DTHD1, FOXO1, SLC35A4, COLEC10, IFFO2, MUC20, DGUOK, KIFC2, ABI3BP,
TTC19, ALOX12B, ZNF284, SIGLEC6, MTMR11, MTSS2, XCL1, NDUFC1, LY6K, MT1F, C19orf73, SYT7, TK2, CATIP, BRI3BP, INPP5J, LRRC73, NDUFA12, KHDRBS1, CSTF2T, PFKFB1, TMEM242, CAMK2N1, CALCB, OR1E2,
WIF1, RANGRF, PTCHD4, SMIM17, INSL3, MEA1, TAF4, FSCN1, RUSC1, MCEE, TMEM192, RASSF4, TNFSF12, MEP1A, SAYSD1, ID4, CHKA, CELA1, SLAIN2, MTERF3, EYA1, GH2, CLCA1, DLK1, C9,
HMBS, ETFDH, SUGP2, TSKU, MRPS9, SEMA3C, FAM219A, NAGPA, ALCAM, C1orf53, DACT3, TANC2, SMPX, FICD, PHIP, CD274, AOX1, ADORA2B, FMO1, SLC6A11, MRPS30, TMEM238, ARF3, ILKAP, C1QL1,
C3orf80, OS9, RNASEH1, CACNA1C, COA3, CD320, KHDC1L, NRAS, GATB, EMC8, MAFA, RGCC, LANCL3, ANP32E, LHFPL2, GABRR1, PYURF, TMEM205, NFKBIE, DRD3, DNMT3B, CACFD1, TRIOBP, C2orf76, MT3,
CLEC4M, IMPA2, CBLN1, MRPS18C, ARRDC5, PNPLA4, B3GAT2, SLC27A3, MAIP1, SCNM1, DNAJB14, SEC14L5, PCDHAC1, DDN, CNDP2, INSM1, POM121L2, COX4I2, ITPRIPL1, WDR45, MIPEP, UBE3C, DAPK1, NDUFB11, SRPX,
UFSP1, MAP2K2, CLDND1, NOA1, TPH2, CDC42SE2, PRDM11, DNAH1, PPIH, EAF2, NEU3, CHIC2, PRDX5, ENDOV, SOWAHC, SCAMP3, LEMD3, RLN1, DNM1, AP3B2, TFE3, CDH17, TMPRSS3, LGR6, CYB561D1,
FBXL17, QTRT1, KRTAP21-2, DLD, TOMM34, FAM181A, NDUFV1, MRPL46, TMEM94, PAXX, ANKRD10, FAM171B, MT1X, TNNC1, EML6, OMA1, SBK1, CNNM4, MYO5A, WDFY2, MDGA2, PRICKLE1, GIP, MS4A6E, CDKAL1,
TAS2R10, ALKBH4, BCL6B, ETFB, ZNF133, HSPA12A, ZNF839, PCIF1, WNT11, HBS1L, SLC25A39, AADAT, EHD1, PKP3, RNF31, PDE4A, ADGRF4, RGL2, MEMO1, VKORC1L1, PRSS54, TNFSF9, MEGF10, TTC38, DEFA5,
KCNJ15, ACHE, PARP9, RNF150, ZNF565, RAG2, SLC6A7, ASPH, EFNA3, SCO1, ZNF763, UBFD1, MRM2, C3AR1, GUCY2C, LTB4R2, PSEN1, RMND5A, AIG1, MINDY2, INA, BMP15, SELE, MS4A7, SPATA2L,
MMP23B, CLUL1, HARS2, TMEM181, SORD, FSTL5, MARCHF9, APC2, ZNF562, CLCA4, ZNF114, PAXIP1, TCF7, ZAR1L, ARID4A, NDUFAF3, EGFLAM, TPM4, TIFA, PAIP1, RPIA, B3GALT2, PDSS1, VIM, MSH6,
EMX2, MAP10, SH3PXD2A, UQCR10, COL20A1, AURKAIP1, ELF4, TRUB2, GYS1, PROSER2, SAT2, SELENOW, RTL9, ADAMTS3, CXCL3, JAZF1, PLCB3, SPNS1, DHTKD1, TAB1, NPHP3, GPANK1, IFNA1, ITIH1, LBHD1,
MRPL20, LSMEM2, CLIP2, C16orf96, CREG1, NIPBL, SLC25A43, PAIP2B, GPR152, TMUB1, TYW5, INSIG1, SMAGP, PICALM, TMEM41B, PLEKHM2, ADPRHL1, ANHX, FN3K, GPR158, CKB, CNNM2, ATP1B4, NPEPPS, MNX1

Link: https://depmap.org/portal/cell_line/ACH-000994
